Gene set: HNF4G (part 2 of 2)
Species: Homo sapiens
Database: Harmonizome dataset ENCODE Transcription Factor Targets
Description: hepatocyte nuclear factor 4, gamma.  (NCBI Entrez Gene Database, 3174)
Link: http://www.ncbi.nlm.nih.gov/gene/3174
Set type: transcription factor
Association: target gene-transcription factor associations by binding of transcription factor near transcription start site of gene
Measurement: transcription factor DNA-binding by ChIP-seq

Genes, continued:
MIR425, MIR4257, MIR4258, MIR4310, MIR4313, MIR4317, MIR4426, MIR4429, MIR4437, MIR4479, MIR4492, MIR4505, MIR4519, MIR4522, MIR4530, MIR4651, MIR4655, MIR4658, MIR4663, MIR4664, MIR4673, MIR4678, MIR4687, MIR4690, MIR4692,
MIR4707, MIR4708, MIR4727, MIR4729, MIR4733, MIR4734, MIR4756, MIR4761, MIR4792, MIR484, MIR549A, MIR554, MIR600, MIR609, MIR629, MIR632, MIR636, MIR639, MIR641, MIR663A, MIR663B, MIR7-3, MIR7-3HG, MIRLET7I, MIS18BP1,
MISP, MIXL1, MKKS, MKNK2, MKRN1, MKRN2, MLF2, MLLT10, MLLT6, MLX, MLXIPL, MLYCD, MMACHC, MMADHC, MMEL1, MMP11, MMP15, MNAT1, MNT, MOAP1, MOB3A, MOGAT1, MOGAT2, MOGAT3, MOK,
MON1A, MORF4L1, MORN2, MPC2, MPHOSPH10, MPI, MPND, MPV17L2, MREG, MRGBP, MRNIP, MROH8, MRPL1, MRPL11, MRPL16, MRPL18, MRPL2, MRPL20, MRPL23-AS1, MRPL24, MRPL28, MRPL36, MRPL38, MRPL4, MRPL40,
MRPL41, MRPL42, MRPL45, MRPL45P2, MRPL46, MRPL55, MRPL58, MRPS11, MRPS16, MRPS2, MRPS23, MRPS24, MRPS25, MRPS26, MRPS30, MRPS31, MRPS34, MS4A10, MSH3, MSL1, MSL2, MSLN, MSMO1, MSRB1, MSRB2,
MST1, MST1P2, MT1F, MT1G, MT1H, MT2A, MTA1, MTA2, MTA3, MTARC1, MTARC2, MTCH1, MTERF3, MTF2, MTFP1, MTFR1, MTFR1L, MTFR2, MTG2, MTHFD1L, MTHFS, MTIF2, MTMR10, MTMR12, MTMR4,
MTPAP, MTRF1L, MTRR, MTSS1, MTUS1, MTX3, MUTYH, MVB12A, MXRA8, MYADM, MYC, MYCBP2, MYD88, MYDGF, MYG1, MYH10, MYH14, MYH7, MYH7B, MYL12B, MYL6B, MYO18A, MYO1A, MYO1E, MYO5B,
MYORG, MYPOP, MYRF-AS1, MZB1, N4BP2, N4BP2L1, NAA35, NAA50, NAA80, NAALADL1, NAB1, NAB2, NACC1, NACC2, NADK, NADK2, NAGPA, NANS, NAP1L4, NAPEPLD, NARS1, NAT1, NBR1, NBR2, NCAPH2,
NCBP3, NCEH1, NCOA2, NCOA3, NCOA4, NCOA5, NCOR1, NCOR2, NCR3LG1, NCSTN, NDC1, NDE1, NDOR1, NDRG2, NDUFA10, NDUFA6, NDUFA9, NDUFAB1, NDUFAF1, NDUFAF3, NDUFAF6, NDUFB10, NDUFB6, NDUFC2, NDUFC2-KCTD14,
NDUFS1, NDUFS3, NDUFS5, NDUFS6, NDUFS7, NEAT1, NECAB3, NECTIN2, NECTIN4, NEDD4L, NEK11, NEK2, NEK6, NEK8, NELFB, NEMP2, NEU1, NEU4, NEURL2, NEURL3, NF1, NFAT5, NFATC2, NFATC3, NFATC4,
NFE2, NFE2L1, NFE2L2, NFKBIA, NFKBIE, NFKBIL1, NGEF, NGRN, NHERF1, NHERF4, NHP2, NHSL1-AS1, NHSL3, NIBAN1, NID1, NINJ1, NINL, NIPAL1, NIPAL2, NIPSNAP1, NIT1, NIT2, NKAP, NKAPP1, NKD1,
NLGN4Y, NLRP14, NME1, NME1-NME2, NME3, NMNAT1, NMRAL2P, NMT1, NNT, NOC3L, NOD2, NODAL, NOL12, NOL7, NOL9, NONO, NOP16, NOP9, NOS1AP, NOTCH2NLA, NOTUM, NOXA1, NPAS2, NPC1, NPC1L1,
NPHP1, NPHP4, NPLOC4, NPM2, NPTN, NPTXR, NQO1, NQO2, NR0B2, NR1D1, NR1D2, NR1H2, NR1H3, NR1H4, NR1I2, NR1I3, NR2C1, NR2F1, NR2F6, NRARP, NRBF2, NRBP1, NRN1, NRSN2, NSD2,
NSFL1C, NSL1, NSMCE1, NSMCE4A, NSUN5, NT5C3B, NT5DC2, NTMT1, NUAK1, NUB1, NUCKS1, NUDCD1, NUDT16, NUDT3, NUDT6, NUDT7, NUDT8, NUDT9, NUFIP1, NUGGC, NUMB, NUP107, NUP153, NUP188, NUP210,
NUP35, NUP43, NUTF2, NXPH1, NYAP1, NYNRIN, OAF, OAS1, OAT, OAZ1, OAZ2, OBI1, OBSL1, OCEL1, OCIAD1, OCIAD2, ODAD3, ODC1, OGA, OGFOD2, OGFOD3, OGFR, OGT, ONECUT3, OPA1,
OPA3, OPLAH, OR2F1, OR4N5, ORAI1, ORC2, ORC4, ORM1, ORM2, ORMDL3, OSBPL3, OSBPL6, OSER1, OSGIN1, OTOP2, OTUD7B, OTULIN, OVOL1, P2RY11, P3H4, PA2G4, PA2G4P4, PAAF1, PABPC1, PABPC4,
PABPN1, PACSIN3, PAFAH1B1, PAFAH2, PAIP1, PAK4, PALB2, PALM3, PALMD, PALS1, PAM16, PAN2, PANK1, PANK2, PANX2, PAOX, PAQR4, PAQR7, PARD6A, PARP12, PARP2, PARP3, PARP4, PART1, PATZ1,
PAWR, PBDC1, PBK, PBLD, PCBD2, PCBP1, PCBP1-AS1, PCBP4, PCGF2, PCGF3, PCGF5, PCID2, PCIF1, PCK1, PCK2, PCNA-AS1, PCNX3, PCSK1N, PCSK6, PCSK9, PCYT1A, PCYT1B, PCYT2, PDCD6, PDE4D,
PDE6C, PDE7A, PDE8A, PDGFB, PDGFC, PDK2, PDLIM2, PDPK1, PDSS1, PDXDC1, PDXP, PDZD7, PDZD9, PDZK1, PEBP1, PEF1, PELO, PEPD, PER2, PERP, PET117, PEX10, PEX11G, PEX13, PEX14,
PEX16, PEX2, PEX3, PEX6, PFDN2, PFDN4, PFKFB1, PFKM, PFN1, PFN4, PGAM1, PGAP1, PGAP3, PGC, PGGHG, PGLYRP2, PGM1, PGPEP1, PHACTR4, PHAF1, PHB2, PHETA1, PHF1, PHF10, PHF12,
PHF13, PHF14, PHF20L1, PHF5A, PHF7, PHF8, PHGR1, PHKA2, PHLDA1, PHPT1, PHRF1, PHYHD1, PI4K2B, PI4KA, PIAS1, PIERCE1, PIEZO1, PIF1, PIGL, PIGY, PIK3R2, PIKFYVE, PIM1, PIM2, PIM3,
PIN4, PINK1, PIP4K2B, PIPOX, PJA2, PKDREJ, PKIG, PKLR, PKM, PKMYT1, PKP2, PKP4, PLA2G12B, PLA2G2A, PLA2G2E, PLAG1, PLAGL2, PLAU, PLCXD1, PLEKHA3, PLEKHA7, PLEKHA8, PLEKHA8P1, PLEKHG2, PLEKHG6,
PLEKHH3, PLEKHJ1, PLEKHM3, PLGLA, PLIN1, PLIN2, PLK1, PLK3, PLLP, PLOD2, PLSCR1, PLXNB1, PLXNC1, PMS2, PMVK, PNLIPRP1, PNN, PNPLA3, PNPLA7, PNPO, POC1A, POC1B, POC1B-GALNT4, POFUT1, POFUT3,
POLD4, POLDIP2, POLDIP3, POLE, POLR1F, POLR1H, POLR2A, POLR2D, POLR2H, POLR3A, POLR3D, POLR3E, POLR3K, POLRMT, POM121, PON2, PON3, POPDC1, POPDC1-AS1, POR, POT1, PPCDC, PPFIA3, PPIA, PPIAL4D,
PPIAL4F, PPID, PPIG, PPIH, PPIL2, PPIL6, PPL, PPM1D, PPP1R12B, PPP1R15B, PPP1R27, PPP1R9B, PPP2CB, PPP2R3C, PPP2R5B, PPP3CB, PPP4R3A, PPP4R3B, PPP6C, PPP6R1, PPTC7, PRADC1, PRAP1, PRDM10, PRDM10-DT,
PRDX1, PRDX3, PRDX6, PRELID2, PRICKLE4, PRIM1, PRKACA, PRKAR2A, PRKCA, PRKCD, PRKCE, PRKCSH, PRKCZ, PRKDC, PRLR, PRM1, PRM3, PRMT2IP, PRND, PRNP, PROC, PROCA1, PRODH2, PRORP, PROS1,
PROX1, PROZ, PRP4K, PRPF19, PRPF4, PRPF40A, PRPF8, PRR11, PRR13, PRR14, PRR35, PRRG4, PRRX2, PRSS21, PRSS27, PRSS3, PRSS30P, PRTG, PRUNE1, PRXL2A, PSAT1, PSD, PSMA5, PSMA7, PSMB1,
PSMB3, PSMC2, PSMD14, PSMD7, PSMD9, PSME2, PSME3IP1, PSMG3, PTBP1, PTBP2, PTCD1, PTDSS1, PTDSS2, PTEN, PTGDR2, PTGR1, PTGR2, PTK2B, PTMA, PTMS, PTP4A1, PTP4A2, PTPA, PTPN12, PTPN18,
PTPN2, PTPN21, PTPN23, PTPN9, PTPRG, PTRH2, PTTG2, PUM1, PUS10, PUSL1, PVALEF, PWP1, PXMP2, PXMP4, PXT1, PXYLP1, PYCARD, PYGL, PYGO2, PYROXD1, QDPR, QKI, QNG1, QPRT, QRICH1,
QSOX2, RAB11A, RAB11B, RAB11FIP1, RAB17, RAB1A, RAB2B, RAB30, RAB32, RAB33B, RAB3D, RAB42, RAB43, RAB5B, RAB5C, RABEP2, RABEPK, RABGAP1, RABGAP1L, RABGGTA, RABGGTB, RABL2B, RAC1, RAD17, RAD18,
RAD23A, RAD23B, RAD50, RAD54L, RAD54L2, RAD9A, RALGPS1, RALGPS2, RAMP1, RANBP1, RANBP10, RANBP9, RAP1GAP, RAP2B, RAP2C, RAPGEF1, RAPGEF6, RAPSN, RASGRF1, RASGRF2, RASL10B, RASSF10, RASSF4, RASSF5, RAVER1,
RBBP4, RBFOX2, RBIS, RBKS, RBL1, RBM15, RBM25, RBM27, RBM28, RBM33, RBM38, RBM39, RBM41, RBM42, RBMS1, RBMXL1, RBP4, RBP5, RBPJ, RBPMS, RBSN, RCAN1, RCOR1, RCOR3, RDH14,
RDH5, REEP4, REL, REP15, REPIN1, RETREG2, RETSAT, REV3L, REXO4, RFC2, RFC3, RFC5, RFFL, RFK, RFX1, RFX7, RGL1, RGN, RGP1, RHBDD3, RHBDF2, RHBDL2, RHOA, RHOC, RHOF,
RILP, RILPL2, RIN1, RIN2, RIN3, RINL, RIPK4, RIPPLY1, RITA1, RLF, RMC1, RMDN3, RMI1, RMND1, RMRP, RNASE2, RNASE4, RNASEH1, RND1, RNF114, RNF121, RNF123, RNF125, RNF128, RNF135,
RNF149, RNF151, RNF181, RNF185, RNF19B, RNF208, RNF213, RNF217-AS1, RNF31, RNF43, RNF44, RNF5P1, RNGTT, RNPEP, RNU11, RNU12, RNU4ATAC, ROCK2, RPGRIP1L, RPL12, RPL13, RPL13A, RPL13AP5, RPL27, RPL28,
RPL3, RPL34, RPL36AL, RPL37, RPL41, RPL7A, RPLP1, RPLP2, RPN2, RPP14, RPP25, RPP40, RPPH1, RPRD1B, RPS12, RPS15, RPS16, RPS19, RPS19BP1, RPS2, RPS20, RPS26, RPS27A, RPS3A, RPS6,
RPS6KA1, RPS7, RPS9, RPTOR, RRAGA, RRAS, RRBP1, RREB1, RRP7A, RRP9, RSPH14, RSPRY1, RSRC1, RTBDN, RTF2, RTKN, RTL10, RTN4RL2, RUNX1-IT1, RUSC1-AS1, RUSC2, RWDD1, RWDD3, S100A4, S100P,
S100PBP, SAA4, SAC3D1, SACK1C, SACK1D, SACK1G, SACK1H, SALL1, SAMD11, SAMD14, SAMD15, SAMD4A, SAMHD1, SAP30L, SARDH, SARM1, SASH1, SAT1, SAT2, SAV1, SBK3, SCAF1, SCAF11, SCAF4, SCAF8,
SCAMP5, SCAND1, SCAP, SCARA3, SCARA5, SCARNA2, SCARNA27, SCD, SCLY, SCMH1, SCML2, SCNM1, SCNN1D, SCO2, SCP2, SCRN2, SCRN3, SCT, SDC1, SDCBP2, SDE2, SDHAF1, SDHAF3, SDR39U1, SDSL,
SEC13, SEC14L4, SEC16B, SEC23A, SEC24A, SEC24C, SEC31A, SECISBP2, SECTM1, SEH1L, SELENBP1, SELENOF, SELENOI, SELENOP, SEMA3B, SEMA4G, SEMA6C, SENP1, SENP3, SENP3-EIF4A1, SENP7, SEPHS2, SEPSECS, SEPTIN1, SEPTIN10,
SEPTIN2, SEPTIN9, SERPINA1, SERPINA10, SERPINA11, SERPINA7, SERPINB1, SERPINB9, SERPINC1, SERPIND1, SERPINE1, SERPINF1, SERPINF2, SERTAD2, SERTAD3, SESN1, SESTD1, SETBP1, SETD2, SETDB1, SETX, SEZ6, SF1, SF3A2, SF3B1,
SF3B2, SF3B3, SF3B6, SFRP4, SFRP5, SFXN1, SFXN3, SFXN5, SGK3, SGMS1, SGTA, SH2B1, SH2D5, SH3BGRL2, SH3BP2, SH3BP5L, SH3PXD2A, SHARPIN, SHB, SHC1, SHF, SHFL, SHH, SHLD2, SHPK,
SHPRH, SHTN1, SIAH2, SIDT2, SIK1, SIK3, SIPA1, SIRPA, SIRT5, SIRT6, SIVA1, SIX5, SKA2, SKI, SKIDA1, SKIL, SKP1, SLA2, SLC10A5, SLC11A2, SLC13A2, SLC13A5, SLC16A1, SLC16A10, SLC16A3,
SLC16A4, SLC16A5, SLC17A1, SLC17A2, SLC17A5, SLC17A9, SLC19A2, SLC1A4, SLC20A1, SLC20A2, SLC22A10, SLC22A23, SLC22A3, SLC22A31, SLC22A6, SLC22A7, SLC22A9, SLC23A1, SLC23A3, SLC25A1, SLC25A10, SLC25A13, SLC25A15, SLC25A16, SLC25A20,
SLC25A28, SLC25A29, SLC25A33, SLC25A34, SLC25A39, SLC25A4, SLC25A42, SLC25A45, SLC25A47, SLC25A5, SLC25A5-AS1, SLC25A6, SLC26A1, SLC27A5, SLC28A1, SLC29A3, SLC29A4, SLC2A2, SLC2A3, SLC2A4RG, SLC2A8, SLC30A1, SLC30A10, SLC31A1, SLC34A3,
SLC35A2, SLC35A3, SLC35B2, SLC35D1, SLC35D2, SLC36A1, SLC38A10, SLC38A2, SLC38A3, SLC38A5, SLC39A13, SLC39A14, SLC39A3, SLC39A4, SLC39A5, SLC39A6, SLC40A1, SLC44A1, SLC45A4, SLC46A1, SLC47A1, SLC47A2, SLC49A4, SLC4A11, SLC50A1,
SLC51A, SLC51B, SLC5A11, SLC5A9, SLC61A1, SLC67A1-AS, SLC68A1, SLC6A12, SLC6A19, SLC6A9, SLC7A10, SLC7A11, SLC7A5, SLC7A5P1, SLC7A5P2, SLC7A6, SLC7A7, SLC7A9, SLC9A1, SLC9B2, SLC9D1, SLCO2A1, SLF2, SLMAP, SLURP1,
SLX4, SLX4IP, SLX9, SMAD3, SMAD6, SMAD7, SMAGP, SMARCA1, SMARCD2, SMARCE1, SMC3, SMC6, SMG1, SMG5, SMG7, SMG7-AS1, SMG8, SMIM11, SMIM20, SMIM24, SMO, SMOC1, SMPD2, SMYD5, SNAI1,
SNAI3, SNAP29, SNAPC2, SNAPC4, SNF8, SNHG11, SNHG12, SNHG32, SNHG5, SNHG7, SNHG9, SNORA16A, SNORA17A, SNORA17B, SNORA31, SNORA44, SNORA50C, SNORA52, SNORA55, SNORA57, SNORA61, SNORA64, SNORA67, SNORA70, SNORA71E,
SNORA78, SNORC, SNORD101, SNORD104, SNORD121B, SNORD12B, SNORD12C, SNORD17, SNORD2, SNORD24, SNORD36B, SNORD43, SNORD45A, SNORD45C, SNORD48, SNORD50A, SNORD50B, SNORD54, SNORD56B, SNORD68, SNORD71, SNORD74, SNORD75, SNORD76, SNRNP25,
SNRNP27, SNRPA, SNRPA1, SNUPN, SNX15, SNX17, SNX24, SNX27, SNX33, SNX5, SNX7, SOAT2, SOCS1, SOCS2, SOCS3, SOCS5, SOD1, SOD2, SORBS1, SORL1, SOS1, SOS2, SOWAHA, SOWAHC, SOWAHD,
SOX12, SOX13, SOX9, SP2, SP3, SP5, SPACA9, SPATA18, SPATA2, SPATA2L, SPATS2, SPATS2L, SPC25, SPCS1, SPCS2, SPECC1L, SPEN, SPEN-AS1, SPHK1, SPIN1, SPIRE2, SPNS1, SPPL2A, SPPL2B, SPR,
SPRED2, SPRY4, SPSB2, SPTAN1, SQSTM1, SRC, SRCAP, SREBF2, SRF, SRP14, SRP54, SRP72, SRPK1, SRRD, SRRM2, SRRT, SRSF1, SRSF11, SRSF2, SRSF3, SRSF4, SRSF5, SRSF6, SRXN1, SS18L1,
SSBP1, SSBP2, SSBP3, SSBP4, SSC4D, SSNA1, SSUH2, ST3GAL2, ST3GAL6, ST7L, STAM2, STARD3, STARD4, STARD7, STAT1, STAT3, STAT5B, STAT6, STAU1, STC2, STEAP2, STEAP3, STIM1, STK11, STK11IP,
STK24, STK35, STK40, STKLD1, STMN3, STN1, STOM, STOML2, STRADB, STRN3, STX16, STX16-NPEPL1, STX18, STX4, STXBP3, STXBP6, SUCLA2, SUGT1P3, SULT1A2, SULT1C2, SULT2A1, SUMF1, SUMF2, SUMO3, SUN2,
SUN5, SUOX, SUPT20H, SUPT4H1, SURF4, SUSD2, SUZ12P1, SVIL, SWI5, SYMPK, SYN3, SYNCRIP, SYNE4, SYNGR2, SYNGR4, SYNJ2, SYPL2, SYT7, TACO1, TACR2, TADA1, TAF11, TAF1B, TAF1D, TAF4,
TAF5L, TAF6L, TAF9, TANGO6, TAOK3, TAS1R1, TATDN2, TATDN3, TBC1D10B, TBC1D13, TBC1D14, TBC1D16, TBC1D20, TBC1D22A, TBC1D23, TBC1D8B, TBCD, TBL1X, TBL1XR1, TBL1Y, TBP, TBX4, TBX6, TBXAS1, TCAF1,
TCEA2, TCEA3, TCF12, TCF7, TCF7L2, TCIM, TCIRG1, TCOF1, TCP1, TCTA, TDP1, TDP2, TDRD3, TEAD1, TEAD3, TEAD4, TECPR1, TECR, TEDC1, TEFM, TEN1, TEN1-CDK3, TENT5A, TERC, TESMIN,
TET1, TEX2, TEX9, TF, TFAP4, TFB1M, TFDP1, TFDP2, TFF3, TFR2, TFRC, TGFBR2, TGIF2, TGIF2-RAB5IF, THBS1, THNSL1, THOC1, THOC2, THPO, THRAP3, TIA1, TIAL1, TIGD1, TIGD2, TIGD3,
TIGD4, TIMCC, TIMM13, TIMM29, TIMM8A, TIMMDC1, TINAGL1, TIPARP, TIPARP-AS1, TIPE1, TJP2, TK1, TKFC, TLCD1, TLCD2, TLCD3B, TLCD4-RWDD3, TLDC2, TLE1, TLE3, TLE6, TM4SF5, TM6SF2, TM9SF1, TM9SF2,
TMBIM1, TMBIM6, TMCO1, TMCO2, TMCO4, TMCO6, TMED2, TMED8, TMEM101, TMEM105, TMEM106B, TMEM120A, TMEM126A, TMEM127, TMEM135, TMEM139, TMEM140, TMEM143, TMEM144, TMEM14A, TMEM14B, TMEM14C, TMEM150A, TMEM167B, TMEM177,
TMEM181, TMEM183A, TMEM183BP, TMEM184A, TMEM198, TMEM198B, TMEM202, TMEM203, TMEM205, TMEM212, TMEM219, TMEM238, TMEM242, TMEM25, TMEM250, TMEM256, TMEM256-PLSCR3, TMEM259, TMEM278, TMEM37, TMEM41A, TMEM41B, TMEM45B, TMEM51, TMEM51-AS1,
TMEM53, TMEM59L, TMEM72-AS1, TMEM79, TMEM80, TMEM82, TMEM86B, TMEM87A, TMEM94, TMEM98, TMIGD1, TMLHE, TMOD1, TMPPE, TMSB10, TMT1A, TMT1B, TMTC4, TNFAIP3, TNFRSF10B, TNFRSF10D, TNFRSF12A, TNFRSF1A, TNFSF15, TNFSF4,
TNNC2, TNP2, TNPO3, TNR, TNRC18, TNRC6A, TNS3, TOB1, TOB2, TOE1, TOGARAM1, TOMM20L, TOMM40, TOMM40L, TOMM5, TOMM70, TOP1, TOP1MT, TOP2A, TOP3B, TOR4A, TOX4, TP53BP2, TP53I3, TP53INP1,
TP53INP2, TP53RK, TPCN1, TPD52L2, TPI1, TPI1P2, TPRA1, TPRG1L, TPRN, TPT1, TPX2, TRAF2, TRAF3IP2-AS1, TRAF4, TRAK2, TRAPPC10, TRAPPC12, TRAPPC14, TRAPPC6B, TRAPPC9, TRDMT1, TREH, TREML1, TRIB1, TRIB3,
TRIM14, TRIM15, TRIM35, TRIM47, TRIM62, TRIM71, TRIM8, TRIO, TRIP10, TRIP12, TRIP13, TRMT1, TRMT11, TRMT2A, TRMT61A, TRMT61B, TRMU, TRNAU1AP, TRNP1, TRPC4AP, TRPM2, TRPM4, TRUB1, TSC22D1, TSEN34,
TSEN54, TSKU, TSLIG1, TSLIG3B, TSN, TSNAXIP1, TSPAN33, TSPAN6, TSPAN8, TSPO2, TSPYL4, TSTD1, TTC12, TTC21B, TTC23L, TTC31, TTC32, TTC38, TTC41P, TTI1, TTI2, TTLL12, TTLL13, TTLL9, TTPAL,
TTR, TTYH3, TUBA1C, TUBB4B, TUBGCP3, TUT1, TWF2, TXLNA, TXLNG, TXNDC11, TXNDC12, TXNDC5, TXNIP, TXNL1, TXNRD2, TYMP, TYMS, TYMSOS, TYW5, U2AF2, U2SURP, UAP1, UAP1L1, UBA52, UBA6,
UBB, UBC, UBE2G2, UBE2H, UBE2K, UBE2M, UBE2Q2P1, UBE2R2, UBE2V2, UBE3D, UBE4A, UBE4B, UBFD1, UBL7, UBN2, UBQLN1, UBQLN4, UBR4, UBTF, UBXN1, UBXN8, UCK1, UCKL1, UFL1, UGDH,
UGGT2, UGP2, UGT1A5, UGT2A3, UGT2B4, UGT2B7, UHRF1, UIMC1, ULK4, UMPS, UNC45A, UNC5CL, UNC93A, UNKL, UPB1, UPF2, UPF3B, UPK3A, UPP1, UQCC4, UQCC6, UQCR10, UQCR11, UQCRC2, URB2,
URGCP-MRPS24, UROC1, UROD, USB1, USH1G, USO1, USP1, USP10, USP14, USP15, USP18, USP3, USP30, USP31, USP32, USP34, USP35, USP36, USP37, USP38, USP40, USP42, USP47, USP48, USP7,
USP8, USPL1, UTP11, UTP14C, UTP3, UTS2B, VAMP2, VAMP5, VANGL1, VASN, VASP, VAV2, VCF2, VCP, VCPIP1, VDAC2, VEGFA, VEGFD, VEZF1, VIL1, VIRMA, VKORC1, VMA12, VMO1, VMP1,
VOPP1, VPS28, VPS33A, VPS37D, VPS54, VPS72, VPS9D1, VRK2, VSNL1, VTA1, VTN, VTRNA1-3, VWCE, WAC, WARS1, WASF1, WASH2P, WASL, WBP4, WDCP, WDFY1, WDFY2, WDFY3, WDFY3-AS2, WDR1,
WDR11, WDR12, WDR25, WDR27, WDR31, WDR36, WDR43, WDR45, WDR48, WDR53, WDR74, WDR81, WDR82, WDR88, WDR90, WEE1, WFDC3, WFIKKN1, WFS1, WHAMMP3, WNK4, WNT9B, WSB1, WT1, WT1-AS,
WTAP, WTIP, WWC2, WWC2-AS2, WWOX, XBP1, XKR9, XPC, XPO1, XPR1, XRCC5, XRN2, XRRA1, XTBD1, XYLB, YAP1, YARS1, YEATS4, YES1, YIF1A, YIPF2, YJU2, YJU2B, YPEL3, YTHDF2,
YWHAQ, YY1, ZBED11, ZBED4, ZBTB11, ZBTB14, ZBTB2, ZBTB26, ZBTB33, ZBTB37, ZBTB4, ZBTB40, ZBTB45, ZBTB48, ZBTB5, ZBTB7B, ZC3H10, ZC3H12D, ZC3H15, ZC3H4, ZC3H6, ZC3HC1, ZCCHC14, ZCCHC3, ZCWPW1,
ZDHHC4, ZDHHC9, ZER1, ZFAND2B, ZFAND3, ZFAND6, ZFAS1, ZFP1, ZFP14, ZFP36L2, ZFP37, ZFP41, ZFP91, ZFP91-CNTF, ZFPM1, ZFR, ZFTA, ZFYVE27, ZGPAT, ZGRF1, ZHX1, ZHX1-C8orf76, ZHX2, ZKSCAN1, ZKSCAN2,
ZKSCAN4, ZKSCAN5, ZMAT5, ZMIZ1, ZMPSTE24, ZMYND8, ZNF101, ZNF12, ZNF146, ZNF155, ZNF165, ZNF174, ZNF184, ZNF195, ZNF205, ZNF207, ZNF212, ZNF214, ZNF219, ZNF223, ZNF225, ZNF230, ZNF234, ZNF236, ZNF24,
ZNF251, ZNF263, ZNF264, ZNF276, ZNF282, ZNF292, ZNF3, ZNF318, ZNF319, ZNF335, ZNF341, ZNF343, ZNF358, ZNF362, ZNF367, ZNF384, ZNF398, ZNF408, ZNF410, ZNF417, ZNF425, ZNF440, ZNF441, ZNF443, ZNF444,
ZNF460, ZNF468, ZNF487, ZNF503, ZNF503-AS2, ZNF512B, ZNF513, ZNF516, ZNF517, ZNF518A, ZNF524, ZNF548, ZNF555, ZNF556, ZNF563, ZNF564, ZNF565, ZNF567, ZNF57, ZNF572, ZNF580, ZNF600, ZNF606, ZNF629, ZNF638,
ZNF646, ZNF664, ZNF664-RFLNA, ZNF668, ZNF670, ZNF670-ZNF695, ZNF682, ZNF687, ZNF689, ZNF69, ZNF696, ZNF7, ZNF706, ZNF71, ZNF710, ZNF746, ZNF747, ZNF76, ZNF764, ZNF765, ZNF77, ZNF775, ZNF777, ZNF778, ZNF784,
ZNF786, ZNF787, ZNF789, ZNF79, ZNF799, ZNF813, ZNF816, ZNF816-ZNF321P, ZNF827, ZNF837, ZNF839, ZNF862, ZNFX1, ZNHIT2, ZNRF1, ZSCAN32, ZSWIM1, ZSWIM3, ZSWIM8, ZZZ3
